Gene class: Elevated expression in Undifferentiated spermatogonia (cell type)
Species: Homo sapiens
Database: Human Protein Atlas

Genes (399):
- HAPSTR2: (cell type enhanced, 1.3 nCPM)
- C17orf114: (cell type enhanced, 10.6 nCPM)
- CCDC192: (cell type enhanced, 51.8 nCPM)
- HESX1: (cell type enhanced, 18.7 nCPM)
- CELA1: (cell type enhanced, 3.2 nCPM)
- NHLH2: (cell type enhanced, 5.4 nCPM)
- SYT3: (cell type enhanced, 4.3 nCPM)
- MAGEB2: (cell type enhanced, 136.3 nCPM)
- DND1: (cell type enhanced, 40.0 nCPM)
- CXorf58: (cell type enhanced, 11.0 nCPM)
- HOXC9: (cell type enhanced, 10.2 nCPM)
- C9orf57: (cell type enhanced, 4.2 nCPM)
- NLRP4: (cell type enhanced, 9.4 nCPM)
- SCN11A: (cell type enhanced, 57.1 nCPM)
- PAGE2B: (group enriched, 262.1 nCPM)
- ACOXL: (cell type enhanced, 125.5 nCPM)
- FGD5: (cell type enhanced, 36.2 nCPM)
- CCDC195: (cell type enhanced, 3.1 nCPM)
- DAZ1: (cell type enhanced, 1.0 nCPM)
- SYCP2L: (cell type enhanced, 29.5 nCPM)
- OR56A3: (cell type enhanced, 1.3 nCPM)
- L1TD1: (cell type enhanced, 129.9 nCPM)
- ANGPTL6: (cell type enhanced, 9.1 nCPM)
- C19orf84: (cell type enriched, 53.4 nCPM)
- FAM9B (family with sequence similarity 9 member B): (cell type enhanced, 19.7 nCPM)
- KNL1: (cell type enhanced, 87.6 nCPM)
- BRCA2: (cell type enhanced, 59.1 nCPM)
- TMPRSS15: (cell type enhanced, 5.1 nCPM)
- MAGEC3: (cell type enhanced, 11.6 nCPM)
- HOXC13: (cell type enhanced, 1.2 nCPM)
- RBM46: (group enriched, 75.4 nCPM)
- FGF23: (cell type enhanced, 1.3 nCPM)
- HROB (homologous recombination factor with OB-fold): (cell type enhanced, 23.7 nCPM)
- TMSB15A: (cell type enhanced, 17.7 nCPM)
- SOHLH1: (cell type enhanced, 57.6 nCPM)
- BEND4: (cell type enhanced, 71.2 nCPM)
- TOP1MT: (cell type enhanced, 52.0 nCPM)
- BFSP1 (beaded filament structural protein 1): (cell type enhanced, 29.2 nCPM)
- DRAXIN: (cell type enhanced, 3.5 nCPM)
- PODXL2: (cell type enhanced, 121.5 nCPM)
- C1QTNF9 (C1q and TNF related 9): (cell type enhanced, 2.0 nCPM)
- CCDC34: (cell type enhanced, 156.4 nCPM)
- SAGE1: (group enriched, 8.1 nCPM)
- CDK11B: (cell type enhanced, 160.7 nCPM)
- KCNQ2: (cell type enhanced, 33.2 nCPM)
- STK31: (cell type enhanced, 182.9 nCPM)
- CDC25A: (cell type enhanced, 12.0 nCPM)
- OR52A5: (cell type enriched, 5.1 nCPM)
- SHE: (cell type enhanced, 26.8 nCPM)
- COL23A1 (collagen type XXIII alpha 1 chain): (cell type enhanced, 110.7 nCPM)
- DSCC1: (cell type enhanced, 22.3 nCPM)
- ANAPC15: (cell type enhanced, 128.4 nCPM)
- HTR7: (cell type enhanced, 25.7 nCPM)
- ZNF732: (cell type enhanced, 8.2 nCPM)
- C2CD4C (C2 calcium dependent domain containing 4C): (cell type enhanced, 2.8 nCPM)
- ABCC12: (cell type enhanced, 2.7 nCPM)
- DNAJC5G: (cell type enhanced, 42.5 nCPM)
- DPPA2: (group enriched, 32.4 nCPM)
- SLC2A7: (cell type enhanced, 3.9 nCPM)
- GSC2: (group enriched, 5.8 nCPM)
- OR4M2-OT1: (cell type enhanced, 2.0 nCPM)
- TDRD5 (tudor domain containing 5): (cell type enhanced, 26.8 nCPM)
- CCDC106 (coiled-coil domain containing 106): (cell type enhanced, 44.3 nCPM)
- PRRX2: (cell type enhanced, 37.5 nCPM)
- MORC1: (cell type enhanced, 66.9 nCPM)
- ELAVL2: (cell type enhanced, 269.9 nCPM)
- BUD23: (cell type enhanced, 475.8 nCPM)
- RPS4Y2: (group enriched, 2.2 nCPM)
- AMER3: (cell type enhanced, 4.0 nCPM)
- TOMM34: (cell type enhanced, 82.2 nCPM)
- NPW: (cell type enhanced, 52.1 nCPM)
- EIF2S3B: (cell type enhanced, 8.4 nCPM)
- ZNF492: (cell type enhanced, 12.8 nCPM)
- TRIM49: (cell type enriched, 4.1 nCPM)
- PIWIL2: (cell type enhanced, 129.7 nCPM)
- OR3A2: (cell type enhanced, 44.6 nCPM)
- RABGGTA: (cell type enhanced, 42.5 nCPM)
- MIS18A: (cell type enhanced, 59.8 nCPM)
- MAGEB6: (cell type enhanced, 8.2 nCPM)
- PDCD2L: (cell type enhanced, 29.8 nCPM)
- PRDM14: (group enriched, 2.6 nCPM)
- SNAPC2: (cell type enhanced, 47.6 nCPM)
- LUZP4: (group enriched, 45.5 nCPM)
- DCAF12L1: (cell type enhanced, 6.6 nCPM)
- CCDC172: (cell type enhanced, 28.8 nCPM)
- CKS2: (cell type enhanced, 337.8 nCPM)
- GPR156: (cell type enhanced, 26.9 nCPM)
- CDX4: (cell type enhanced, 1.2 nCPM)
- GML: (cell type enhanced, 34.2 nCPM)
- CLRN2: (group enriched, 3.1 nCPM)
- TERT: (cell type enhanced, 9.6 nCPM)
- PRR23A: (cell type enhanced, 5.5 nCPM)
- MAGEC1: (cell type enhanced, 12.1 nCPM)
- PHF13 (PHD finger protein 13): (cell type enhanced, 53.4 nCPM)
- BPIFB4: (cell type enhanced, 2.4 nCPM)
- SKOR2: (cell type enhanced, 3.6 nCPM)
- FOXN4: (cell type enhanced, 4.5 nCPM)
- TCF3: (cell type enhanced, 119.2 nCPM)
- OR10D3: (cell type enhanced, 2.1 nCPM)
- KBTBD13 (kelch repeat and BTB domain containing 13): (cell type enhanced, 2.1 nCPM)
- EGR4: (cell type enhanced, 23.2 nCPM)
- OR8G1: (group enriched, 5.1 nCPM)
- PIANP: (cell type enhanced, 12.5 nCPM)
- ELOVL3: (cell type enhanced, 4.5 nCPM)
- DPPA4: (cell type enhanced, 29.5 nCPM)
- PNMA8A: (cell type enhanced, 32.4 nCPM)
- CEP19: (cell type enhanced, 33.7 nCPM)
- CTXND2: (cell type enhanced, 11.8 nCPM)
- DCAF4L1: (group enriched, 179.0 nCPM)
- HMSD: (cell type enhanced, 8.3 nCPM)
- MAGEB16: (group enriched, 17.0 nCPM)
- FGF5: (group enriched, 18.5 nCPM)
- NOC4L: (cell type enhanced, 99.2 nCPM)
- CCDC178: (cell type enhanced, 59.1 nCPM)
- PIK3R3: (cell type enhanced, 26.6 nCPM)
- TRIM71: (cell type enhanced, 43.6 nCPM)
- RECQL4: (cell type enhanced, 11.7 nCPM)
- ZIM3: (cell type enhanced, 1.1 nCPM)
- ZNF648: (cell type enhanced, 1.9 nCPM)
- ZNF541: (cell type enhanced, 39.1 nCPM)
- ENSG00000285471: (cell type enhanced, 24.2 nCPM)
- LBHD2: (cell type enhanced, 4.2 nCPM)
- ARHGEF33: (cell type enhanced, 30.1 nCPM)
- AURKC: (cell type enhanced, 21.3 nCPM)
- AKAIN1: (cell type enhanced, 3.1 nCPM)
- OR2AG2: (cell type enhanced, 1.9 nCPM)
- THAP8: (cell type enhanced, 20.7 nCPM)
- RHOXF1: (cell type enhanced, 149.8 nCPM)
- PAGE5: (group enriched, 122.3 nCPM)
- KLHL35 (kelch like family member 35): (cell type enhanced, 73.7 nCPM)
- CNTNAP3C: (cell type enhanced, 10.2 nCPM)
- RHOXF2: (cell type enhanced, 1.9 nCPM)
- TEDC2: (cell type enhanced, 21.2 nCPM)
- CCDC73: (cell type enhanced, 76.3 nCPM)
- MAPDA (N6-Methyl-AMP deaminase): (cell type enhanced, 79.3 nCPM)
- ESX1: (group enriched, 50.5 nCPM)
- CTAG2: (cell type enhanced, 51.0 nCPM)
- TMPRSS9 (transmembrane serine protease 9): (cell type enhanced, 30.9 nCPM)
- ZNF200: (cell type enhanced, 29.8 nCPM)
- ALKAL2: (cell type enhanced, 58.6 nCPM)
- ADAMTS6 (ADAM metallopeptidase with thrombospondin type 1 motif 6): (cell type enhanced, 134.1 nCPM)
- FAM240B: (group enriched, 3.2 nCPM)
- ZNF534: (cell type enhanced, 12.2 nCPM)
- GMPR: (cell type enhanced, 353.0 nCPM)
- GJA3 (gap junction protein alpha 3): (cell type enhanced, 8.5 nCPM)
- GLB1L3: (cell type enhanced, 25.0 nCPM)
- LIN9: (cell type enhanced, 48.7 nCPM)
- SBNO1 (strawberry notch homolog 1): (cell type enhanced, 325.9 nCPM)
- ZNF560 (zinc finger protein 560): (cell type enhanced, 14.1 nCPM)
- SPDYC: (cell type enhanced, 4.2 nCPM)
- VRTN: (cell type enhanced, 3.5 nCPM)
- ASB9: (cell type enhanced, 160.7 nCPM)
- OPRD1: (cell type enhanced, 4.8 nCPM)
- H3Y2: (group enriched, 2.5 nCPM)
- OCM (oncomodulin): (cell type enhanced, 2.4 nCPM)
- INCA1: (cell type enhanced, 38.5 nCPM)
- DDX43: (cell type enhanced, 80.6 nCPM)
- MAP7D3: (cell type enhanced, 100.2 nCPM)
- M1AP: (cell type enhanced, 22.7 nCPM)
- NANOS2: (cell type enriched, 19.0 nCPM)
- RFPL4A: (cell type enhanced, 2.4 nCPM)
- GABRA3 (gamma-aminobutyric acid type A receptor subunit alpha3): (cell type enhanced, 28.3 nCPM)
- USP26: (cell type enhanced, 7.5 nCPM)
- SP5: (cell type enhanced, 6.8 nCPM)
- HYAL4 (hyaluronidase 4): (cell type enhanced, 12.9 nCPM)
- ANKRD20A1: (cell type enhanced, 62.4 nCPM)
- MRGPRX3: (cell type enhanced, 1.7 nCPM)
- SVBP: (cell type enhanced, 142.2 nCPM)
- GAGE1: (group enriched, 46.9 nCPM)
- MAP7D2: (cell type enhanced, 111.6 nCPM)
- TRAM1L1: (cell type enhanced, 7.0 nCPM)
- XAGE1B: (cell type enhanced, 1.4 nCPM)
- TSPY3: (group enriched, 2.1 nCPM)
- TRIML2: (cell type enhanced, 4.5 nCPM)
- PDCL3: (cell type enhanced, 84.7 nCPM)
- DMRT3 (doublesex and mab-3 related transcription factor 3): (cell type enhanced, 5.1 nCPM)
- ZIM2: (cell type enhanced, 36.6 nCPM)
- H1-1: (cell type enhanced, 20.9 nCPM)
- CRYGC: (cell type enhanced, 2.0 nCPM)
- ANKRD62: (cell type enhanced, 11.6 nCPM)
- CBX2 (chromobox 2): (cell type enhanced, 14.2 nCPM)
- TIMELESS (timeless circadian regulator): (cell type enhanced, 28.8 nCPM)
- ZNF716: (group enriched, 3.8 nCPM)
- PPP2R3B: (cell type enhanced, 12.4 nCPM)
- PFN2: (cell type enhanced, 26.0 nCPM)
- ANHX: (group enriched, 18.7 nCPM)
- ZNF428 (zinc finger protein 428): (cell type enhanced, 296.3 nCPM)
- C13orf42 (chromosome 13 open reading frame 42): (group enriched, 15.6 nCPM)
- POTED: (cell type enhanced, 2.5 nCPM)
- PRAME: (cell type enhanced, 12.3 nCPM)
- TOPAZ1: (group enriched, 82.3 nCPM)
- ATOH7: (cell type enhanced, 2.1 nCPM)
- OR52E5 (olfactory receptor family 52 subfamily E member 5): (cell type enhanced, 3.5 nCPM)
- CRYBA4: (cell type enhanced, 5.5 nCPM)
- HPSE2: (cell type enhanced, 190.4 nCPM)
- USP29: (cell type enhanced, 2.3 nCPM)
- NLRP7: (cell type enhanced, 4.4 nCPM)
- PSIP1: (cell type enhanced, 325.1 nCPM)
- PPP4R3C: (group enriched, 8.1 nCPM)
- ZNF578: (cell type enhanced, 32.4 nCPM)
- RBMXL3: (cell type enhanced, 5.3 nCPM)
- MYH13 (myosin heavy chain 13): (cell type enhanced, 10.0 nCPM)
- OR9H1: (cell type enhanced, 1.1 nCPM)
- IGF2BP3: (cell type enhanced, 74.3 nCPM)
- TSPY8: (cell type enhanced, 1.2 nCPM)
- TRIM49C: (cell type enhanced, 1.9 nCPM)
- ACKR2: (cell type enhanced, 9.4 nCPM)
- SUSD5: (cell type enhanced, 44.0 nCPM)
- ENSG00000255639: (cell type enhanced, 56.1 nCPM)
- TSPY10 (testis specific protein Y-linked 10): (group enriched, 7.2 nCPM)
- TDRD12: (cell type enhanced, 65.5 nCPM)
- MAGEA4 (MAGE family member A4): (cell type enhanced, 127.9 nCPM)
- FAM178B: (cell type enhanced, 75.0 nCPM)
- POTEF: (cell type enhanced, 62.1 nCPM)
- PRDM13: (cell type enhanced, 2.3 nCPM)
- DDX4: (cell type enhanced, 168.9 nCPM)
- NLRP8: (cell type enhanced, 3.7 nCPM)
- GALP: (cell type enhanced, 1.7 nCPM)
- TAF5: (cell type enhanced, 42.6 nCPM)
- FOXP3: (cell type enhanced, 1.7 nCPM)
- FKBP6: (group enriched, 34.6 nCPM)
- SMAD9: (cell type enhanced, 92.0 nCPM)
- DAZL: (cell type enhanced, 53.9 nCPM)
- LIN28B: (cell type enhanced, 45.1 nCPM)
- ASZ1: (cell type enhanced, 52.2 nCPM)
- USP6: (cell type enhanced, 22.6 nCPM)
- NUDT11: (cell type enhanced, 27.8 nCPM)
- FIBCD1: (cell type enhanced, 9.7 nCPM)
- NOTO: (cell type enhanced, 1.1 nCPM)
- TDRD15: (cell type enhanced, 5.3 nCPM)
- TDRD9: (cell type enhanced, 70.3 nCPM)
- VPS37D (VPS37D subunit of ESCRT-I): (cell type enhanced, 12.8 nCPM)
- BOP1: (cell type enhanced, 58.0 nCPM)
- TDRD1: (cell type enhanced, 53.7 nCPM)
- GBX2: (cell type enhanced, 1.1 nCPM)
- CDCA2: (cell type enhanced, 40.4 nCPM)
- COL6A5 (collagen type VI alpha 5 chain): (group enriched, 8.1 nCPM)
- BARHL2: (cell type enhanced, 9.6 nCPM)
- EPO: (cell type enhanced, 2.5 nCPM)
- TEX15: (cell type enhanced, 141.8 nCPM)
- CCDC92B: (cell type enhanced, 26.4 nCPM)
- OR8A1 (olfactory receptor family 8 subfamily A member 1): (cell type enhanced, 5.3 nCPM)
- TMEM80: (cell type enhanced, 15.2 nCPM)
- FAM53A: (cell type enhanced, 13.1 nCPM)
- HAUS8: (cell type enhanced, 42.0 nCPM)
- LCE3A: (cell type enhanced, 1.0 nCPM)
- CCDC150: (cell type enhanced, 37.8 nCPM)
- ZNF653: (cell type enhanced, 1.2 nCPM)
- MOV10L1: (cell type enhanced, 57.2 nCPM)
- MAGEA3: (group enriched, 32.5 nCPM)
- MELK: (cell type enhanced, 36.3 nCPM)
- SLC15A5: (cell type enhanced, 13.5 nCPM)
- PARP16: (cell type enhanced, 72.5 nCPM)
- OR6A2: (cell type enhanced, 3.3 nCPM)
- CSAG1: (cell type enhanced, 8.7 nCPM)
- DBX2 (developing brain homeobox 2): (group enriched, 12.3 nCPM)
- RFC3: (cell type enhanced, 151.9 nCPM)
- SUPT20HL2: (cell type enhanced, 4.3 nCPM)
- MROH2A: (cell type enhanced, 3.9 nCPM)
- GABRD: (cell type enhanced, 13.6 nCPM)
- TAF1L: (cell type enhanced, 1.1 nCPM)
- AK5: (cell type enhanced, 125.3 nCPM)
- EGFL7: (cell type enhanced, 138.2 nCPM)
- SAMD11: (cell type enhanced, 32.7 nCPM)
- MAGEC2: (group enriched, 72.3 nCPM)
- GDPD4: (cell type enhanced, 36.5 nCPM)
- WDHD1: (cell type enhanced, 47.5 nCPM)
- KRT25: (group enriched, 3.9 nCPM)
- NKX2-4: (cell type enhanced, 1.2 nCPM)
- CXCL9: (cell type enhanced, 14.9 nCPM)
- FLT4: (cell type enhanced, 14.2 nCPM)
- DLX6: (cell type enhanced, 14.5 nCPM)
- CKAP2L (cytoskeleton associated protein 2L): (cell type enhanced, 43.5 nCPM)
- RHOXF1P3: (cell type enhanced, 16.0 nCPM)
- GSC: (cell type enhanced, 1.8 nCPM)
- RMI2: (cell type enhanced, 79.0 nCPM)
- FST: (cell type enhanced, 32.6 nCPM)
- RNF17: (group enriched, 70.0 nCPM)
- TFDP3: (group enriched, 31.3 nCPM)
- MAEL: (cell type enhanced, 118.9 nCPM)
- IL27RA (interleukin 27 receptor subunit alpha): (cell type enhanced, 4.0 nCPM)
- TSPYL6: (cell type enhanced, 20.3 nCPM)
- DNAH8: (cell type enhanced, 42.2 nCPM)
- HSF2: (cell type enhanced, 97.6 nCPM)
- FOXC2: (cell type enhanced, 13.9 nCPM)
- LIN7B: (cell type enhanced, 108.4 nCPM)
- KRT27: (cell type enhanced, 3.6 nCPM)
- KRT28: (group enriched, 2.3 nCPM)
- CXorf49C: (group enriched, 11.4 nCPM)
- NUDT10: (cell type enhanced, 7.2 nCPM)
- SALL4: (cell type enhanced, 11.1 nCPM)
- ENSG00000256825: (cell type enhanced, 8.2 nCPM)
- KLK15: (cell type enhanced, 6.2 nCPM)
- RLN1: (cell type enhanced, 3.6 nCPM)
- BARX1: (cell type enhanced, 2.0 nCPM)
- C1QTNF9B: (cell type enhanced, 3.6 nCPM)
- UTS2B: (cell type enhanced, 22.8 nCPM)
- EXO1: (cell type enhanced, 14.1 nCPM)
- POU4F1: (cell type enhanced, 2.3 nCPM)
- TDRD10: (cell type enhanced, 47.5 nCPM)
- TRIM60: (cell type enhanced, 4.6 nCPM)
- MBD3L3: (cell type enhanced, 3.6 nCPM)
- PAFAH1B3: (cell type enhanced, 150.1 nCPM)
- TSPY2: (group enriched, 19.6 nCPM)
- SLC25A31: (cell type enhanced, 60.1 nCPM)
- HERC5: (group enriched, 137.5 nCPM)
- CHTF18: (cell type enhanced, 20.6 nCPM)
- HSF2BP: (cell type enhanced, 30.1 nCPM)
- ACSM4: (cell type enhanced, 5.2 nCPM)
- FSD1: (cell type enhanced, 47.8 nCPM)
- IGF2BP1: (cell type enhanced, 56.2 nCPM)
- GFRAL: (cell type enhanced, 2.9 nCPM)
- FNDC10: (cell type enhanced, 18.2 nCPM)
- TPTE2: (cell type enhanced, 26.8 nCPM)
- ADAD2: (cell type enhanced, 29.9 nCPM)
- ZNF722: (cell type enhanced, 4.1 nCPM)
- KRT26: (cell type enhanced, 1.2 nCPM)
- MAGEB3: (cell type enhanced, 3.6 nCPM)
- ENSG00000266202: (cell type enhanced, 22.7 nCPM)
- CTCFL: (cell type enhanced, 40.2 nCPM)
- POTEC: (cell type enhanced, 7.6 nCPM)
- C5orf47: (cell type enhanced, 37.2 nCPM)
- FAM25G: (cell type enhanced, 5.1 nCPM)
- DCAF4L2: (group enriched, 71.2 nCPM)
- DMBX1: (cell type enhanced, 3.7 nCPM)
- XAGE1A: (cell type enhanced, 2.2 nCPM)
- FANCB: (cell type enhanced, 27.4 nCPM)
- ZGLP1: (cell type enhanced, 15.6 nCPM)
- MTUS2: (cell type enhanced, 298.5 nCPM)
- OR2C3: (cell type enhanced, 3.5 nCPM)
- SH2D4B: (cell type enhanced, 10.8 nCPM)
- CALN1: (cell type enhanced, 644.1 nCPM)
- BMP6: (cell type enhanced, 81.3 nCPM)
- POLRMT: (cell type enhanced, 107.9 nCPM)
- GAGE2A: (group enriched, 145.9 nCPM)
- RNF212: (cell type enhanced, 46.1 nCPM)
- XAGE5: (group enriched, 9.2 nCPM)
- AMELY: (cell type enhanced, 1.7 nCPM)
- DDIAS: (cell type enhanced, 15.0 nCPM)
- COX7B2 (cytochrome c oxidase subunit 7B2): (cell type enhanced, 77.4 nCPM)
- VCX3B: (cell type enhanced, 64.8 nCPM)
- LCTL: (cell type enhanced, 2.9 nCPM)
- RFPL3: (group enriched, 9.1 nCPM)
- PRR35: (cell type enhanced, 5.2 nCPM)
- CENPH: (cell type enhanced, 74.7 nCPM)
- PAGE2: (group enriched, 149.4 nCPM)
- TUNAR: (cell type enhanced, 8.2 nCPM)
- PRR23E (PRR23 family member E): (cell type enhanced, 1.5 nCPM)
- NLRP11: (cell type enhanced, 4.7 nCPM)
- DACT1 (dishevelled binding antagonist of beta catenin 1): (cell type enhanced, 2.7 nCPM)
- ZYG11A: (cell type enhanced, 30.0 nCPM)
- PANX3: (group enriched, 1.4 nCPM)
- H1-6: (cell type enhanced, 3.1 nCPM)
- KCNN1: (cell type enhanced, 14.2 nCPM)
- VCX3A: (cell type enhanced, 65.4 nCPM)
- ZNF99: (cell type enhanced, 8.1 nCPM)
- CEP131: (cell type enhanced, 34.3 nCPM)
- NAA11: (cell type enhanced, 26.0 nCPM)
- GAGE12H (G antigen 12H): (group enriched, 2.1 nCPM)
- NPB (neuropeptide B): (cell type enhanced, 57.9 nCPM)
- DLL3: (cell type enhanced, 27.3 nCPM)
- CENPVL3: (cell type enhanced, 1.9 nCPM)
- TPTE: (cell type enhanced, 2.7 nCPM)
- ZNF662 (zinc finger protein 662): (cell type enhanced, 3.1 nCPM)
- OR8G3: (cell type enhanced, 1.8 nCPM)
- IGLON5: (cell type enhanced, 18.7 nCPM)
- NANOS3: (group enriched, 17.4 nCPM)
- PASD1: (group enriched, 60.4 nCPM)
- ANKRD30B: (cell type enhanced, 14.9 nCPM)
- RAC3 (Rac family small GTPase 3): (cell type enhanced, 85.2 nCPM)
- NTMT2: (cell type enhanced, 2.9 nCPM)
- UTF1: (cell type enhanced, 76.6 nCPM)
- LYPD6: (cell type enhanced, 78.5 nCPM)
- EXOC3L2: (cell type enhanced, 17.1 nCPM)
- ENHO: (cell type enhanced, 26.6 nCPM)
- OR1R1: (group enriched, 2.8 nCPM)
- ZIC3: (cell type enhanced, 2.7 nCPM)
- HENMT1: (cell type enhanced, 119.2 nCPM)
- MAGEB1: (group enriched, 17.9 nCPM)
- SYNGR3: (cell type enhanced, 12.5 nCPM)
- ZNF729: (cell type enhanced, 2.9 nCPM)
- TKTL1: (group enriched, 202.8 nCPM)
- MAGEA1: (group enriched, 17.4 nCPM)
- TENT5D: (cell type enhanced, 14.7 nCPM)
- EDAR: (cell type enhanced, 9.1 nCPM)
- MAGEA6: (group enriched, 31.0 nCPM)
- DMRT1: (cell type enhanced, 106.7 nCPM)
- SGO1: (cell type enhanced, 37.0 nCPM)
- TTLL1 (TTL family tubulin polyglutamylase complex subunit L1): (cell type enhanced, 67.7 nCPM)
- AGMO: (cell type enhanced, 366.1 nCPM)
- NANOGNB (NANOG neighbor homeobox): (cell type enhanced, 1.2 nCPM)
- PRDM6: (cell type enhanced, 39.3 nCPM)
- INSL6: (cell type enhanced, 64.1 nCPM)
- SRSF12: (cell type enhanced, 68.5 nCPM)
- FOXE3: (cell type enhanced, 3.4 nCPM)
- PLD6: (cell type enhanced, 23.8 nCPM)
- GFRA1: (cell type enhanced, 83.6 nCPM)
- ZSCAN5B (zinc finger and SCAN domain containing 5B): (group enriched, 8.0 nCPM)
- CDCA7L: (cell type enhanced, 81.9 nCPM)
